Organism: Xenopus tropicalis
Source: Gene Ontology annotations
Aspect: biological process
Evidence codes: IBA biological aspect of ancestor

Genes annotated directly (1):
- dlg4 (discs, large homolog 4): involved in, IBA

GO term: AMPA glutamate receptor clustering
The glutamate receptor clustering process in which alpha-amino-3-hydroxy-5-methyl-4-isoxazole propionate (AMPA) receptors are localized to distinct domains in the cell membrane.
Identifier: GO:0097113
Synonyms: alpha-amino-3-hydroxy-5-methyl-4-isoxazole propionate selective glutamate receptor clustering; AMPA receptor clustering
Parent terms: is a glutamate receptor clustering; part of postsynaptic membrane organization
